Organism: Canis lupus familiaris
Source: Gene Ontology annotations
Aspect: molecular function
Evidence codes: IBA biological aspect of ancestor; IEA electronic annotation

Genes annotated directly: enables, IEA (13):
LOC102152706 PKNOX2 LIMA1 LMOD2 COBLL1 LMOD3 MYL2 MTSS2 MYL3 A0A8I3PGZ8 CORO1A TWF1 PRKCE

Genes annotated directly: enables, IBA; IEA (4):
- LOC119881789 (profilin-4)
- MYL4 (myosin light chain 4)
- TWF2
- ABITRAM

Genes annotated directly: enables, IEA; IBA (6):
A0A8I3NPV8, A0A8I3PHH1, A0A8I3S4J1, A0A8I3SBS7, COBL, TMSB10

GO term: actin monomer binding
Binding to monomeric actin, also known as G-actin.
Identifier: GO:0003785
Synonyms: G actin binding
Parent terms: is a actin binding
